Decreased Urinary Activity of Kallikrein
Homo sapiens, Rat Genome Database disease ontology annotations

Identifier: DOID:9004915
Parent terms: is a inherited metabolic disorder
Evidence codes: EXP inferred from experiment; IAGP association of genotype and phenotype

Genes annotated directly (1):
- KLK1 (kallikrein 1): EXP from CTD; IAGP from ClinVar; IAGP from OMIM
